Organism: Homo sapiens
Source: KEA3, GTEx.coexp library
Content: genes co-expressed with the kinase across GTEx samples

Co-expressed genes (300):
ABCA17P ABHD1 ACR ACRBP ACTL10 ACTL7B ADAD2 ADAM18 ADAM2 ADAM30 AGBL5 ALKBH7 ASZ1 ATG9A ATP1A4 ATP8B3 ATP8B5P AURKAIP1 AURKC AXDND1 BAG6 BOLL BRAP C16orf90 C16orf95
C16orf96 C1orf167 C1orf56 C1orf94 C20orf141 C2orf42 C5orf47 C5orf58 C9orf43 CABLES2 CALR3 CAPN11 CATSPER3 CATSPER4 CATSPERD CATSPERE CATSPERG CATSPERZ CCDC116 CCDC136 CCDC157 CCDC158 CCDC172 CCDC197 CCDC42
CCDC63 CCDC87 CCER1 CCHCR1 CCT6B CETN1 CFAP184 CFAP53 CHCT1 CIMAP1D CMTM2 COX6B2 COX7B2 COX8C CRAT CT75 CUL3 DAZL DCAF4L1 DCAF4L2 DDX4 DMRTB1 DMRTC2 DNAAF8 DNAH8
DNAJC4 DNAJC5G DOT1L DPEP3 DPY19L2P2 DRC10 DRC5 DRC7 DRG1 DSCR8 DUSP15 DYDC1 EFCAB5 EGLN2 EID3 ELOF1 ELP5 EXD1 FAM186B FAM220A FAM221B FAM225A FAM225B FAM228A FAM229A
FBRS FBXO24 FBXW5 FKBP6 FNDC11 FOXN4 GARIN5A GGA1 GGN GKAP1 GPR137 GPS2 GPX4 GRK4 GTSF1 H1-7 HDGFL1 HORMAD1 HORMAD2 HSF2BP HSF5 HSPA1L IFT122 IHO1 IL13
INCA1 IRGC IZUMO4 KASH5 KCTD19 KDM4D KIF24 KIF4B KRABD1 KRT18P55 LCA5L LDHAL6B LDHC LEF1-AS1 LIAT1 LINC00567 LINC00661 LINC00837 LINC00879 LINC00905 LINC00930 LINC01015 LINC01191 LINC01206 LINC01606
LINC01815 LINC01838 LINC02318 LINC02901 LRWD1 MAEL MAJIN MARCHF10 MARCHF11 MCHR2-AS1 MED26 MEIOB MEIOC MEPCE MEX3B MISFA MORC2-AS1 MOV10L1 MRGBP MROH2B MROH8 MYADML NDUFAF3 NDUFV2-AS1 NKAPL
NOS2P3 NUP210L NUTM1 ODF2 PABPC3 PAOX PCSK4 PCYT2 PDHA2 PFN4 PHF7 PHKG2 PIAS2 PIAS4 PIWIL1 PIWIL2 PKDREJ PLAAT1 POLRMT POM121L2 POU5F2 PPM1G PPM1J PPP3R2 PPP6R1
PRKACG PROCA1 PRPS1L1 PRR19 PRR22 PRRC2A PSMA8 RAB11FIP5 RBAKDN RBM46 RBMXL2 REC114 REXO5 RNF113B RNF17 RNF32 ROPN1 ROPN1L RPL10L RSPH6A RUVBL2 SAC3D1 SAYSD1 SEPTIN12 SFMBT1
SHARPIN SHCBP1L SLC25A31 SLC25A3P1 SLC39A3 SLC6A16 SLC9B1 SLCO6A1 SMC1B SOX30 SPACA1 SPACA4 SPATA22 SPATA24 SPATA31C2 SPATA31D1 SPATA33 SPATA8 SPDYA SPINK2 SRRM2-AS1 STAG3 STK31 STKLD1 STPG3
SURF2 SYCE3 SYCP3 SYNGR4 TBL2 TCAM1P TCP10L TCP10L3 TDRG1 TERB1 TERB2 TESMIN TEX14 TEX30 TEX38 TKTL2 TMEM191A TMEM225B TMEM239 TMPRSS12 TPD52L3 TSACC TSPYL6 TTC21A TTLL13
TUBA3C TUBA3D TUBB4B TUBG1 TULP2 UBBP4 UBE2J2 USP29 VRK3 WDR62 WDR87 YBX2 YPEL1 ZC2HC1C ZCWPW1 ZFAND4 ZMYND10 ZNF473 ZNF541 ZNF628 ZNF646 ZNHIT2 ZNRF4 ZPBP ZPBP2

Kinase: STK11 (serine/threonine kinase 11)
